abnormally decreased volume of chondrocranium
Xenopus laevis, Xenbase phenotype annotations

Abnormal(ly) decreased volume of chondrocranium (Temporary definition).

Identifier: XPO:0115586

Genes whose perturbation gives this phenotype (2):
- dse.S (dermatan sulfate epimerase S homeolog): morpholino injection PMID:27101845
- dse.L (dermatan sulfate epimerase L homeolog): morpholino injection PMID:27101845
